CLOCK (clock circadian regulator)
Homo sapiens, RegNetwork

Targets (22):
DELEC1, BHLHE40, BHLHE41, BMAL1, BMAL2, CRY1, CRY2, CSNK1D, CSNK1E, KAT5, NAMPT, NR0B2, NR1D1, NR3C1, PER1, PER2, PER3, RORA, RORB, RORC, STAR, TPO
